# tetrahydrobiopterin biosynthetic process (GO:0006729)

Organism: Mus musculus
Source: miEAA, GO Annotations indirect mature

microRNAs (9):
mmu-miR-124-3p, mmu-miR-181b-5p, mmu-miR-199a-3p, mmu-miR-199b-3p, mmu-miR-335-3p, mmu-miR-466d-5p, mmu-miR-466i-5p, mmu-miR-466k, mmu-miR-466l-5p
